Relations of Homo sapiens CAPRIN1 in curated interaction databases, through Pathway Commons

CAPRIN1 interacts with AAR2 (BioGRID) [PMID 28515276]; ABCE1 (BioGRID) [PMID 35271311]; ABTB1 (IntAct/BioGRID) [PMID 30021884]; ACAD11 (BioGRID) [PMID 35271311]; ACE2 (BioGRID) [PMID 36057605]; ACTR1A (BioGRID) [PMID 35831314]; ADAR (IntAct) [PMID 18005740]; AHCY (IntAct) [PMID 28877994]; AHCYL1 (BioGRID) [PMID 29395067]; AIMP1 (BioGRID) [PMID 35271311]; ANKHD1 (BioGRID) [PMID 29395067]; ANKRD17 (BioGRID) [PMID 29395067]; ANLN (BioGRID) [PMID 31586073]; APP (BioGRID) [PMID 21832049]; ARMC5 (BioGRID) [PMID 35687106]; ASCC3 (BioGRID) [PMID 35271311]; ATF1 (BioGRID) [PMID 29884807]; ATG13 (BioGRID) [PMID 35271311]; ATG9A (BioGRID) [PMID 34369648]; ATXN2 (BioGRID) [PMID 29395067, 35271311]; BAP1 (BioGRID) [PMID 35446349]; BIRC3 (BioGRID) [PMID 30948266]; BMI1 (IntAct/BioGRID) [PMID 24457600, 34316702]; BNIP5 (IntAct/BioGRID) [PMID 30021884]; BRCA1 (BioGRID) [PMID 26831064].
CAPRIN1 interacts with BRD4 (BioGRID) [PMID 31239290]; BRD7 (BioGRID) [PMID 30940648]; BTF3 (BioGRID) [PMID 33644029]; BTRC (BioGRID) [PMID 36199071]; CAND1 (IntAct/BioGRID) [PMID 21145461]; CAPZB (BioGRID) [PMID 35271311]; CCNF (BioGRID) [PMID 36114006]; CCSER2 (BioGRID) [PMID 29395067]; CD274 (BioGRID) [PMID 32941674]; CDK2 (BioGRID) [PMID 25852190]; CDK4 (BioGRID) [PMID 33480968]; CDKL2 (IntAct/BioGRID) [PMID 32707033]; CELF1 (BioGRID) [PMID 29395067]; CEP135 (IntAct) [PMID 35709258]; CEP152 (IntAct) [PMID 35709258]; CEP63 (IntAct) [PMID 35709258]; CFTR (IntAct) [PMID 17110338, 36012204]; CHD3 (BioGRID) [PMID 28977666]; CHD4 (BioGRID) [PMID 28977666, 35831314]; CHMP4B (BioGRID) [PMID 31586073]; CHMP4C (BioGRID) [PMID 31586073]; CIRBP (BioGRID) [PMID 22939629]; CIT (BioGRID) [PMID 31586073]; CLEC14A (BioGRID) [PMID 23979707]; CLEC16A (BioGRID) [PMID 36538041].
CAPRIN1 interacts with CLP1 (HPRD) [PMID 11060040]; CNOT1 (BioGRID) [PMID 29395067]; CNOT10 (BioGRID) [PMID 29395067]; CNOT3 (BioGRID) [PMID 29395067]; CNOT9 (BioGRID) [PMID 29395067]; COPS5 (IntAct/BioGRID) [PMID 21145461]; CPSF3 (BioGRID) [PMID 35831314]; CPSF6 (BioGRID/HPRD) [PMID 11060040, 35831314]; CPSF7 (BioGRID) [PMID 35831314]; CSDE1 (BioGRID) [PMID 29395067]; CTBP1 (IntAct) [PMID 31041561]; CTNNB1 (BioGRID) [PMID 27684187]; CTTN (IntAct) [PMID 28877994]; CUL1 (IntAct/BioGRID) [PMID 21145461, 34644148]; CUL3 (IntAct/BioGRID) [PMID 21145461]; CYLD (BioGRID) [PMID 27591049, 31067453]; DAPK1 (IntAct/BioGRID) [PMID 29513927]; DARS1 (BioGRID) [PMID 35271311]; DAZL (BioGRID) [PMID 29395067]; DCTN1 (BioGRID) [PMID 35831314]; DCTN2 (BioGRID) [PMID 35831314]; DDRGK1 (BioGRID) [PMID 32807901]; DDX20 (BioGRID) [PMID 29395067]; DDX24 (BioGRID) [PMID 35864588]; DDX3X (BioGRID) [PMID 29395067].
CAPRIN1 interacts with DEK (BioGRID) [PMID 35831314]; DHX16 (BioGRID) [PMID 35831314]; DHX29 (BioGRID) [PMID 29395067]; DHX30 (BioGRID) [PMID 35271311]; DHX57 (BioGRID) [PMID 29395067, 35271311]; DHX9 (BioGRID) [PMID 35271311]; DICER1 (IntAct) [PMID 21858095]; DNAJA3 (BioGRID) [PMID 33957083]; DNAJB13 (BioGRID) [PMID 33957083]; DNAJB3 (BioGRID) [PMID 33957083]; DNAJB6 (BioGRID) [PMID 33957083]; DNAJB8 (BioGRID) [PMID 33957083]; DNAJC12 (BioGRID) [PMID 33957083]; DNAJC2 (BioGRID) [PMID 35271311]; DNAJC21 (BioGRID) [PMID 35831314]; DNAJC24 (BioGRID) [PMID 33957083]; DNAJC27 (BioGRID) [PMID 33957083]; DNM1L (IntAct/BioGRID) [PMID 29128334]; DOT1L (BioGRID) [PMID 35850772]; DUSP1 (IntAct/BioGRID) [PMID 31980649]; DUSP6 (IntAct/BioGRID) [PMID 31980649]; DUX4 (BioGRID) [PMID 26816005]; DVL2 (BioGRID) [PMID 34299191]; ECT2 (BioGRID) [PMID 31586073]; EFTUD2 (BioGRID) [PMID 28515276].
CAPRIN1 interacts with EGFR (BioGRID) [PMID 28065597]; EIF1 (BioGRID) [PMID 35271311]; EIF2A (BioGRID) [PMID 29395067]; EIF2AK2 (BioGRID) [PMID 25784705]; EIF2S2 (BioGRID) [PMID 35271311]; EIF3A (BioGRID) [PMID 35271311]; EIF3B (BioGRID) [PMID 35271311]; EIF3CL (BioGRID) [PMID 35271311]; EIF3E (BioGRID) [PMID 35271311]; EIF3G (BioGRID) [PMID 35271311]; EIF3I (BioGRID) [PMID 35271311]; EIF3K (BioGRID) [PMID 35271311]; EIF3L (BioGRID) [PMID 35271311]; EIF3M (BioGRID) [PMID 35271311]; EIF4A1 (BioGRID) [PMID 35271311]; EIF4E (BioGRID) [PMID 35271311]; EIF4ENIF1 (BioGRID) [PMID 29395067]; ENG (IntAct) [PMID 31540324]; ENY2 (BioGRID) [PMID 35271311]; EPRS1 (BioGRID) [PMID 35271311]; ESR1 (IntAct/BioGRID) [PMID 21182205, 33731348]; EZH2 (BioGRID) [PMID 35271311, 36517590]; FAM120A (BioGRID) [PMID 29395067, 35831314]; FAM120C (BioGRID) [PMID 29395067]; FBL (BioGRID) [PMID 34079125].
CAPRIN1 interacts with FBP1 (BioGRID) [PMID 32041737]; FBXO42 (BioGRID) [PMID 34644148]; FBXO6 (BioGRID) [PMID 22268729]; FMR1 (IntAct/BioGRID) [PMID 26949739, 29395067, 32525608]; FNBP1 (BioGRID) [PMID 35831314]; FUBP3 (BioGRID) [PMID 29395067]; FUS (IntAct/BioGRID) [PMID 27460707, 29884807]; FXR1 (IntAct/BioGRID) [PMID 21653829, 24778252, 29395067]; FXR2 (IntAct/BioGRID) [PMID 21653829, 24778252, 29395067, 35271311]; FZR1 (BioGRID) [PMID 33306668]; G3BP1 (IntAct/BioGRID) [PMID 17210633, 18005740, 24981860, 25784705, 26777405, 27022092 and 8 more]; G3BP2 (IntAct/BioGRID) [PMID 24981860, 27022092, 29395067, 33961781, 34799561, 34901782 and 1 more]; GATAD2A (BioGRID) [PMID 35831314]; GIGYF2 (BioGRID) [PMID 20696395]; GLDC (BioGRID) [PMID 34244482]; GLUD1 (BioGRID) [PMID 35271311]; GLYR1 (BioGRID) [PMID 35271311]; GNL3 (BioGRID) [PMID 35271311]; GPC1 (BioGRID) [PMID 27576135]; GRB7 (BioGRID) [PMID 32360748]; GRSF1 (BioGRID) [PMID 32877691]; GSK3B (BioGRID) [PMID 30711629, 36779422]; H1-10 (BioGRID) [PMID 35271311]; HDAC1 (BioGRID) [PMID 35831314]; HDAC2 (BioGRID) [PMID 30737378].
CAPRIN1 interacts with HDAC6 (BioGRID) [PMID 35676659]; HERC5 (BioGRID) [PMID 35671810]; HEXIM1 (BioGRID) [PMID 29845934]; HLA-B (IntAct) [PMID 17353931]; HNRNPA1 (BioGRID) [PMID 25324306]; HNRNPR (BioGRID) [PMID 35271311]; IARS1 (BioGRID) [PMID 35271311]; IBTK (BioGRID) [PMID 29395067]; IFI16 (IntAct/BioGRID) [PMID 25665578, 31665637]; IGF2BP1 (BioGRID) [PMID 29395067]; IGF2BP2 (BioGRID) [PMID 29395067]; IGF2BP3 (BioGRID) [PMID 35271311]; IGSF8 (BioGRID) [PMID 23463506]; ILF3 (BioGRID) [PMID 35271311]; ILK (IntAct/BioGRID) [PMID 25852190]; ITFG1 (BioGRID) [PMID 25437307]; JUN (IntAct) [PMID 25609649]; KIF14 (BioGRID) [PMID 31586073]; KIF20A (BioGRID) [PMID 31586073]; KIF23 (BioGRID) [PMID 31586073]; KLF15 (IntAct/BioGRID) [PMID 35140242]; KLF16 (IntAct/BioGRID) [PMID 35140242]; KLF8 (IntAct/BioGRID) [PMID 35140242]; KTN1 (BioGRID) [PMID 29395067, 35271311]; LARP1 (BioGRID) [PMID 35271311].
CAPRIN1 interacts with LARP1B (BioGRID) [PMID 29395067]; LARP4 (BioGRID) [PMID 29395067]; LARP4B (BioGRID) [PMID 29395067]; LARP7 (BioGRID) [PMID 29845934]; LARS1 (BioGRID) [PMID 35271311]; LAS1L (BioGRID) [PMID 35271311]; LGALS9 (BioGRID) [PMID 31995728]; LIN28A (IntAct) [PMID 34816099]; LRPAP1 (BioGRID) [PMID 35271311]; LRRC31 (BioGRID) [PMID 33005030]; LRRC59 (BioGRID) [PMID 32788342]; LRRK2 (IntAct) [PMID 31046837]; LSM12 (BioGRID) [PMID 29395067]; LSM14A (BioGRID) [PMID 29395067]; LSM14B (BioGRID) [PMID 29395067]; LYAR (BioGRID) [PMID 35271311]; MAB21L2 (IntAct/BioGRID) [PMID 30833792]; MAGEB2 (BioGRID) [PMID 35271311]; MAPRE1 (BioGRID) [PMID 35271311]; MAPT (IntAct) [PMID 26269332, 35063084]; MARK3 (IntAct/BioGRID) [PMID 32707033]; MARS1 (BioGRID) [PMID 35271311]; MED12 (BioGRID) [PMID 27684187]; MEN1 (BioGRID) [PMID 35850772]; MEPCE (BioGRID) [PMID 29845934].
CAPRIN1 interacts with METAP2 (BioGRID) [PMID 35271311]; MEX3B (BioGRID) [PMID 29395067]; MEX3C (IntAct) [PMID 22863774]; MFHAS1 (IntAct/BioGRID) [PMID 29513927]; MKI67 (IntAct/BioGRID) [PMID 26949251]; MKRN2 (BioGRID) [PMID 29395067]; MNDA (IntAct/BioGRID) [PMID 25665578]; MRE11 (BioGRID/HPRD) [PMID 11060040, 35831314]; MRPS27 (BioGRID) [PMID 35271311]; MSH6 (BioGRID) [PMID 35831314]; MTA2 (BioGRID) [PMID 35831314]; MTDH (BioGRID) [PMID 29395067, 35271311]; MYC (BioGRID) [PMID 29467282, 35013218, 36424410]; MYCN (BioGRID) [PMID 35013218]; MYH10 (BioGRID) [PMID 35831314]; MYH9 (BioGRID) [PMID 35831314]; NAPA (IntAct) [PMID 28877994]; NAPG (IntAct) [PMID 28877994]; NASP (BioGRID) [PMID 35831314]; NBEAL2 (IntAct) [PMID 29187380]; NBR1 (BioGRID) [PMID 33545068]; NCAPH (BioGRID) [PMID 35271311]; NCBP1 (IntAct) [PMID 32960270]; NCBP3 (IntAct) [PMID 32960270]; NEPRO (BioGRID) [PMID 35271311].
CAPRIN1 interacts with NF2 (BioGRID) [PMID 26549023]; NFX1 (BioGRID) [PMID 31059266]; NIPSNAP2 (BioGRID) [PMID 31536960]; NOMO3 (BioGRID) [PMID 35271311]; NTRK1 (BioGRID) [PMID 25921289]; NUCKS1 (BioGRID) [PMID 35831314]; NUDCD2 (BioGRID) [PMID 32665550]; NUDT21 (BioGRID/HPRD) [PMID 11060040, 35831314]; NUFIP2 (BioGRID) [PMID 24981860, 29395067, 35271311]; NUPR1 (BioGRID) [PMID 32780723]; NXF1 (IntAct) [PMID 18596238]; OAS3 (IntAct/BioGRID) [PMID 30833792]; OPTN (BioGRID) [PMID 33545068]; OTUD4 (BioGRID) [PMID 29395067]; PA2G4 (BioGRID) [PMID 35271311]; PABPC1 (BioGRID) [PMID 29395067, 35271311]; PABPC4 (BioGRID) [PMID 35271311]; PCF11 (BioGRID) [PMID 35831314]; PDZD9 (BioGRID) [PMID 24981860]; PES1 (IntAct/BioGRID) [PMID 30021884]; PHACTR3 (IntAct/BioGRID) [PMID 28330616]; PHB1 (BioGRID) [PMID 27025967]; PHGDH (IntAct) [PMID 28877994]; PIH1D1 (BioGRID) [PMID 28515276]; PIK3R1 (BioGRID) [PMID 26839216].
CAPRIN1 interacts with PIN1 (BioGRID) [PMID 16055720]; PINX1 (IntAct/BioGRID) [PMID 17353931]; PKNOX1 (IntAct) [PMID 35914814]; PLEKHA7 (IntAct) [PMID 28877994]; PML (BioGRID) [PMID 34795231]; PPP1R12A (BioGRID) [PMID 35831314]; PPP4C (BioGRID) [PMID 35831314]; PPP4R2 (BioGRID) [PMID 35831314]; PPP4R3A (BioGRID) [PMID 35831314]; PPP6R3 (BioGRID) [PMID 35831314]; PRC1 (BioGRID) [PMID 31586073]; PRKCSH (BioGRID) [PMID 35831314]; PRKN (BioGRID) [PMID 35509820, 35987950]; PRMT1 (BioGRID) [PMID 12183049, 34728620]; PRP4K (BioGRID) [PMID 35831314]; PRPF8 (BioGRID/HPRD) [PMID 11060040, 28515276]; PRPSAP2 (BioGRID) [PMID 35271311]; PRRC2A (BioGRID) [PMID 29395067, 35271311]; PRRC2B (BioGRID) [PMID 29395067]; PRRC2C (BioGRID) [PMID 29395067]; PSPC1 (BioGRID) [PMID 35271311]; PTBP1 (BioGRID/HPRD) [PMID 11060040, 35831314]; PTPN4 (IntAct/BioGRID) [PMID 28330616]; PUM1 (BioGRID) [PMID 29395067]; PXN (BIND) [PMID 15163412].
CAPRIN1 interacts with PYM1 (BioGRID) [PMID 29395067]; QARS1 (BioGRID) [PMID 35271311]; RAB3GAP2 (BioGRID) [PMID 35831314]; RABL6 (BioGRID) [PMID 35831314]; RACK1 (BioGRID) [PMID 35271311]; RAF1 (BioGRID) [PMID 36244648]; RANBP9 (BioGRID) [PMID 35833506]; RARS1 (BioGRID) [PMID 35271311]; RBBP4 (BioGRID) [PMID 35831314]; RBM25 (IntAct/BioGRID) [PMID 30021884, 35831314]; RBMS1 (BioGRID) [PMID 29395067]; RC3H1 (BioGRID) [PMID 30209976]; RC3H2 (BioGRID) [PMID 29395067, 30209976]; RCBTB2 (BioGRID) [PMID 35271311]; RECQL4 (BioGRID) [PMID 29229926]; RFC4 (BioGRID) [PMID 35271311]; RNF113A (BioGRID) [PMID 35819319]; RNF2 (BioGRID) [PMID 24457600]; RNF8 (BioGRID) [PMID 35831895]; RPA1 (BioGRID) [PMID 24332808]; RPA2 (BioGRID) [PMID 24332808]; RPA3 (BioGRID) [PMID 24332808]; RPL10 (BioGRID) [PMID 35271311]; RPL10A (BioGRID) [PMID 35271311]; RPL11 (BioGRID) [PMID 35271311].
CAPRIN1 interacts with RPL13 (BioGRID) [PMID 35271311]; RPL13A (BioGRID) [PMID 35271311]; RPL14 (BioGRID) [PMID 35271311]; RPL17 (BioGRID) [PMID 35271311]; RPL18 (BioGRID) [PMID 35271311]; RPL19 (BioGRID) [PMID 35271311]; RPL21 (BioGRID) [PMID 35271311]; RPL22 (BioGRID) [PMID 35271311]; RPL23 (BioGRID) [PMID 35271311]; RPL23A (BioGRID) [PMID 35271311]; RPL24 (BioGRID) [PMID 35271311]; RPL27 (BioGRID) [PMID 35271311]; RPL27A (BioGRID) [PMID 35271311]; RPL29 (BioGRID) [PMID 35271311]; RPL3 (BioGRID) [PMID 35271311]; RPL30 (BioGRID) [PMID 35271311]; RPL31 (BioGRID) [PMID 35271311]; RPL32 (BioGRID) [PMID 35271311]; RPL34 (BioGRID) [PMID 35271311]; RPL35 (BioGRID) [PMID 35271311]; RPL35A (BioGRID) [PMID 35271311]; RPL36 (BioGRID) [PMID 35271311]; RPL37A (BioGRID) [PMID 35271311]; RPL38 (BioGRID) [PMID 35271311]; RPL4 (BioGRID) [PMID 35271311].
CAPRIN1 interacts with RPL5 (BioGRID) [PMID 35271311]; RPL6 (BioGRID) [PMID 35271311]; RPL7 (BioGRID) [PMID 26344197, 35271311]; RPL7A (BioGRID) [PMID 35271311]; RPL8 (BioGRID) [PMID 35271311]; RPL9 (BioGRID) [PMID 35271311]; RPL9P7 (BioGRID) [PMID 35271311]; RPL9P8 (BioGRID) [PMID 35271311]; RPLP0 (BioGRID) [PMID 35271311]; RPLP1 (BioGRID) [PMID 35271311]; RPLP2 (BioGRID) [PMID 35271311]; RPN1 (IntAct) [PMID 28877994]; RPRD1B (IntAct) [PMID 28877994]; RPS10 (BioGRID) [PMID 35271311]; RPS11 (BioGRID) [PMID 35271311]; RPS12 (BioGRID) [PMID 35271311]; RPS13 (BioGRID) [PMID 35271311]; RPS14 (BioGRID) [PMID 35271311]; RPS15 (BioGRID) [PMID 35271311]; RPS15A (BioGRID) [PMID 35271311]; RPS16 (BioGRID) [PMID 35271311]; RPS17 (BioGRID) [PMID 35271311]; RPS18 (BioGRID) [PMID 35271311]; RPS19 (BioGRID) [PMID 35271311]; RPS2 (BioGRID) [PMID 35271311].
CAPRIN1 interacts with RPS20 (BioGRID) [PMID 34079125, 35271311]; RPS21 (BioGRID) [PMID 35271311]; RPS23 (BioGRID) [PMID 35271311, 35831314]; RPS24 (BioGRID) [PMID 34079125, 35271311]; RPS25 (BioGRID) [PMID 35271311]; RPS26 (BioGRID) [PMID 35271311]; RPS27 (BioGRID) [PMID 35271311]; RPS27L (BioGRID) [PMID 35271311]; RPS28 (BioGRID) [PMID 35271311]; RPS3 (BioGRID) [PMID 35271311]; RPS3A (BioGRID) [PMID 35271311]; RPS4X (BioGRID) [PMID 35271311]; RPS5 (BioGRID) [PMID 35271311]; RPS6 (BioGRID) [PMID 27022092, 35271311]; RPS6KB2 (BioGRID) [PMID 25324306]; RPS7 (BioGRID) [PMID 35271311]; RPS8 (BioGRID) [PMID 35271311]; RPS9 (BioGRID) [PMID 35271311]; RPSA (IntAct/BioGRID) [PMID 28877994, 35271311]; RRBP1 (IntAct) [PMID 28877994]; RRP1B (IntAct) [PMID 20926688]; RSPRY1 (IntAct) [PMID 28877994]; RYBP (IntAct) [PMID 34316702]; SAFB (IntAct) [PMID 28877994]; SCAPER (BioGRID) [PMID 29395067].
CAPRIN1 interacts with SDC4 (IntAct) [PMID 28877994]; SEC13 (IntAct) [PMID 28877994]; SEC23A (IntAct) [PMID 28877994]; SEC23B (IntAct) [PMID 28877994]; SEC24C (IntAct) [PMID 28877994]; SEC61A1 (BioGRID) [PMID 35271311]; SEC63 (BioGRID) [PMID 33957083]; SECISBP2 (BioGRID) [PMID 29395067]; SEH1L (IntAct) [PMID 28877994]; SEMA7A (IntAct) [PMID 28877994]; SEPHS1 (IntAct) [PMID 28877994]; SEPTIN2 (IntAct) [PMID 28877994]; SEPTIN7 (IntAct) [PMID 28877994]; SERBP1 (BioGRID) [PMID 34079125, 35271311]; SERPINH1 (IntAct) [PMID 28877994]; SET (IntAct) [PMID 28877994]; SETD1A (IntAct) [PMID 28877994]; SF1 (IntAct) [PMID 28877994]; SFPQ (IntAct/BioGRID/HPRD) [PMID 11060040, 28877994, 35831314]; SGF29 (IntAct) [PMID 28877994]; SGTA (IntAct) [PMID 28877994]; SH3GL1 (IntAct) [PMID 28877994]; SH3KBP1 (IntAct) [PMID 28877994]; SHKBP1 (IntAct) [PMID 28877994]; SIPA1L3 (IntAct) [PMID 28877994].
CAPRIN1 interacts with SIRT6 (BioGRID) [PMID 24169447, 34244565]; SIRT7 (BioGRID) [PMID 22586326]; SKIC2 (BioGRID) [PMID 35271311]; SKIC3 (BioGRID) [PMID 35271311]; SLBP (IntAct) [PMID 28877994]; SLC16A11 (IntAct) [PMID 28666119]; SMARCC1 (BioGRID) [PMID 35831314]; SMARCC2 (BioGRID) [PMID 35831314]; SMC2 (HPRD) [PMID 11060040]; SMG7 (BioGRID) [PMID 29395067]; SMN1 (IntAct) [PMID 28877994]; SMN2 (IntAct) [PMID 28877994]; SMTN (IntAct) [PMID 28877994]; SND1 (BioGRID) [PMID 29395067]; SNRNP70 (IntAct/BioGRID) [PMID 28877994, 29802200, 35831314]; SNW1 (IntAct) [PMID 28877994]; SNX9 (IntAct) [PMID 28877994]; SORBS1 (IntAct) [PMID 28877994]; SORBS2 (IntAct) [PMID 28877994]; SOX2 (BioGRID) [PMID 21280222]; SOX5 (IntAct/BioGRID) [PMID 35140242]; SOX6 (IntAct/BioGRID) [PMID 35140242]; SPINT1 (IntAct) [PMID 28877994]; SPOP (BioGRID) [PMID 28805822, 29395067, 29996942, 31771591, 31776466, 31911863 and 1 more]; SPTAN1 (IntAct) [PMID 28877994].
CAPRIN1 interacts with SPTBN1 (IntAct) [PMID 28877994]; SQSTM1 (IntAct) [PMID 28877994]; SRC (IntAct) [PMID 28877994]; SRP19 (BioGRID) [PMID 35271311]; SRP54 (BioGRID) [PMID 35271311]; SRP68 (BioGRID) [PMID 35271311]; SRP72 (BioGRID) [PMID 35271311]; SRPRA (BioGRID) [PMID 35271311]; SRPRB (BioGRID) [PMID 35271311]; SRRM2 (IntAct) [PMID 28877994]; SRRT (IntAct) [PMID 28877994]; SSR1 (IntAct/BioGRID) [PMID 28877994, 35271311]; SSR4 (BioGRID) [PMID 35271311]; STAG2 (BioGRID) [PMID 31010829]; STAT1 (IntAct) [PMID 26966684]; STAU1 (BioGRID) [PMID 23125841, 35271311, 36232890]; STOML2 (IntAct) [PMID 28877994]; STON2 (IntAct) [PMID 28877994]; SYNCRIP (BioGRID) [PMID 29395067]; TARBP2 (BioGRID) [PMID 35271311]; TARDBP (BioGRID) [PMID 20020773]; TDRD3 (BioGRID) [PMID 29395067]; TENT5D (BioGRID) [PMID 35271311]; TJP1 (BioGRID/HPRD) [PMID 11060040, 35831314]; TNRC6B (BioGRID) [PMID 29395067].
CAPRIN1 interacts with TOP2A (BioGRID) [PMID 35271311]; TOP2B (BioGRID) [PMID 35271311]; TOP3B (BioGRID) [PMID 29395067]; TRIM31 (BioGRID) [PMID 34650049]; TRIM33 (BioGRID) [PMID 36261009]; TRIM67 (BioGRID) [PMID 36215168]; TRIP10 (BioGRID) [PMID 35831314]; TRMT1L (BioGRID) [PMID 35271311]; TSG101 (BioGRID) [PMID 19542561]; TSR1 (BioGRID) [PMID 35831314]; TUT7 (BioGRID) [PMID 29395067]; U2AF1 (HPRD) [PMID 11060040]; U2AF2 (BioGRID/HPRD) [PMID 11060040, 35831314]; UBAP2 (BioGRID) [PMID 29395067]; UBAP2L (BioGRID) [PMID 29395067]; UBE2M (BioGRID) [PMID 28581483]; UBE2O (BioGRID) [PMID 36273042]; UFL1 (BioGRID) [PMID 32807901]; UNK (BioGRID) [PMID 29395067]; UPF1 (BioGRID) [PMID 29395067, 35271311]; USP10 (BioGRID) [PMID 24981860, 29395067, 35271311]; USP14 (BioGRID) [PMID 30425250]; VCAM1 (IntAct) [PMID 22623428]; VCP (BioGRID) [PMID 35562734, 35831314]; VIRMA (BioGRID) [PMID 29507755].
CAPRIN1 interacts with WBP4 (IntAct/BioGRID) [PMID 16055720]; WDHD1 (BioGRID) [PMID 35831314]; WDR5 (BioGRID) [PMID 33022573]; WDR77 (BioGRID) [PMID 28977470]; WWP2 (BioGRID) [PMID 31048545]; YBX1 (BioGRID) [PMID 26343856]; YTHDF1 (BioGRID) [PMID 29395067]; YTHDF2 (BioGRID) [PMID 29395067]; YTHDF3 (BioGRID) [PMID 29395067]; ZBTB10 (BioGRID) [PMID 30629181]; ZBTB18 (IntAct) [PMID 35800763]; ZC3H7A (BioGRID) [PMID 29395067]; ZC3HAV1 (BioGRID) [PMID 29395067]; ZCCHC3 (BioGRID) [PMID 29395067]; ZFP36L2 (BioGRID) [PMID 29449217]; ZNF217 (BioGRID) [PMID 27684187]; ZNF598 (BioGRID) [PMID 29395067]; ZRANB1 (BioGRID) [PMID 35944360].
CAPRIN1 is in a complex with CLP1 (CORUM) [PMID 11060040]; CPSF3 (CORUM) [PMID 11060040]; CPSF6 (CORUM) [PMID 11060040]; CPSF7 (CORUM) [PMID 11060040]; DHX16 (CORUM) [PMID 11060040]; ERCC3 (CORUM) [PMID 11060040]; GTF2H4 (CORUM) [PMID 11060040]; MRE11 (CORUM) [PMID 11060040]; NUDT21 (CORUM) [PMID 11060040]; PCF11 (CORUM) [PMID 11060040]; PTBP1 (CORUM) [PMID 11060040]; SFPQ (CORUM) [PMID 11060040]; TJP1 (CORUM) [PMID 11060040]; U2AF1 (CORUM) [PMID 11060040]; U2AF2 (CORUM) [PMID 11060040].